Organism: Homo sapiens
Source: Enrichr library Rare Diseases AutoRIF Gene Lists
Set type: genes associated with a disease
Resource: https://amp.pharm.mssm.edu/geneshot/

Genes (101):
ACTR1A, ACVR1, ACVR1B, AFP, ALS2, AP4B1, AP4M1, AP4S1, AP5Z1, ARL6IP1, ATL1, ATL3, ATP13A2, ATP7A, ATXN2, BICD2, BSCL2, C7, CCT4, CCT5, COIL, COX6A1, CYP2U1, DCTN1, DDHD1,
DDHD2, DNAJB2, DNM1L, DNM2, DNMT1, DYNC1H1, ELP1, ERLIN2, FA2H, FXN, GAL, GAN, GARS1, GBA2, GDAP1, HP, HSPB1, HSPB3, HSPB8, IFRD1, IFT81, IGHMBP2, KIF1A, KIF1B, KIF5A,
KLC2, LITAF, LMNA, LRSAM1, MAD2L1BP, MAL, MED25, MFN2, MTRFR, MYO1H, NEFL, NES, NFU1, NGF, NIPA1, NUMB, OPA1, OPA3, PNPLA6, POLG, PRKN, PTMS, REEP1, REEP2, SACS,
SETX, SLC12A6, SMN1, SOD1, SPART, SPAST, SPG11, SPG21, SPG7, SPTLC1, SPTLC2, TECPR2, TFG, TIMM8A, TPM3, TPP1, TRIM2, TRPV4, TUBB3, TYMP, UBE3B, VCP, VPS29, VPS37A, ZFYVE26,
ZFYVE27

Gene list: Neuropathy sensory spastic paraplegia
